Disease: aortic dissection
Species: Homo sapiens
Database: Alliance of Genome Resources disease annotations
Description: An aortic disease that is characterized by tearing of the intimal layer of the aorta resulting in separation of the layers of the aortic wall.
Identifier: DOID:0080685
Synonyms: acute aortic dissection; acute aortic dissections; aortic dissections
Parent terms: is a aortic disease
Evidence codes: IAGP association of genotype and phenotype; IEA electronic annotation; IEP expression pattern

Associated genes (11):
- ACTA1 (actin alpha 1, skeletal muscle): marker, IEP PMID:28167124
- BEST3 (bestrophin 3): implicated via orthology, IEA based on Best3 (Mmu)
- EFEMP2 (EGF-like fibulin extracellular matrix protein 2): marker, IEP PMID:23518852
- EPHB1 (EPH receptor B1): marker, IEP PMID:30787994
- FBN1 (fibrillin 1): implicated via orthology, IEA based on Fbn1 (Mmu)
- H19 (H19 imprinted maternally expressed transcript): marker, IEP PMID:33403385
- KIF6 (kinesin family member 6): implicated, IAGP PMID:28097184
- MIR143 (microRNA 143): marker, IEP PMID:28167124; IEP PMID:30787994
- MIR145 (microRNA 145): marker, IEP PMID:28167124; IEP PMID:30787994; IEP PMID:30900421
- NONO (non-POU domain containing octamer binding): marker, IEP PMID:24720418
- SPP1 (secreted phosphoprotein 1): marker, IEP PMID:28167124; IEP PMID:30787994
